Set: st7l
Organism: Homo sapiens
Source: Harmonizome dataset GeneRIF Biological Term Annotations
Set type: biological term
Association: gene-biological term associations from literature-supported statements describing functions of genes
Measurement: association by literature curation
suppression of tumorigenicity 7 like. This gene was identified by its similarity to the ST7 tumor suppressor gene found in the chromosome 7q31 region. This gene is clustered in a tail-to-tail manner with the WNT2B gene in a chromosomal region known to be deleted and rearranged in a variety of cancers. Several transcript variants encoding many different isoforms have been described, but some have not been fully characterized. [provided by RefSeq, Feb 2011] (NCBI Entrez Gene Database, 54879)

Genes (3):
- MIR24-2 (microRNA 24-2)
- ST7L (suppression of tumorigenicity 7 like)
- MIR24-1 (microRNA 24-1)
